ubiquitinated
Homo sapiens, Harmonizome dataset GeneRIF Biological Term Annotations

Set type: biological term
Association: gene-biological term associations from literature-supported statements describing functions of genes
Measurement: association by literature curation

Genes (123):
AKT1, AMD1, ANKRD13A, ANKRD13B, ANKRD13D, AR, ARIH2, ATXN3, BAG3, BLM, BRCA1, BTRC, CAV1, CCNG1, CDKN1A, COP1, CUL4A, CXCR4, CYLD, DAO, DAOA, DGKD, DLC1, DVL1, EGFR,
EIF2AK3, EPN1, EPOR, EPS15, ESR1, ETV4, FANCC, FBXW5, GAB1, GJA1, GPR143, GRN, HECW1, HERPUD1, HGF, HLA-DOB, HPGDS, HSPA1A, HSPB1, HUWE1, IKBKG, IL24, INSIG1, INSIG2, IRAK1,
ITCH, JUN, L1CAM, LRRK2, MALT1, MAPK6, MC4R, MDC1, MDM2, MET, MUTYH, NBR1, NEDD4, NEDD4L, NFKB1, NFKBIA, NKX3-1, NME2, NOD1, NPLOC4, OGG1, OPTN, PCNA, PCNP, PLCG1,
POLH, POLI, PPP2R5A, PSMD11, PTGS1, RAB5A, RABGEF1, RCHY1, RIGI, RIPK1, RNF168, RPL11, SCN5A, SCYL1, SERPINA1, SFTPC, SIAH1, SIAH2, SLC9A3, SMURF2, SOD1, SORT1, SPRTN, SQSTM1, STAM,
STAMBP, STUB1, TARDBP, TNF, TOLLIP, TOM1, TOPBP1, TOPORS, TP53, TRAF6, TRIM25, UBE2K, UBQLN4, UCHL1, UFD1, UHRF2, USP13, USP5, USP7, VCP, WDFY3, WWP1, WWP2
